Organism: Homo sapiens
Source: Harmonizome dataset DISEASES Text-mining Gene-Disease Association Evidence Scores
Set type: disease
Association: gene-disease associations from automated text-mining of biomedical literature
Measurement: association by text-mining

Genes (477):
MRAP, ANKH, F8, HGD, B2M, PHB2, TNFRSF1B, CRP, CCN6, PRG4, ACAN, ENPP1, BCKDHA, HFE, ALPL, BMP2, MATN1, TNF, ACP1, ALPG, ALPP, HEBP1, HLA-C, CREG1, IL1RN,
F9, F7, MMP3, COL2A1, MSLNL, LHB, NOG, COMP, NOTCH1, GDF5, CTSC, NLRP3, CD79A, PPA1, HLA-A, TF, IL1B, FTH1, BGLAP, ZNF658, ZNF658B, FTL, CD4, GDF7, F2,
LAX1, RUNX2, MEFV, ERAP1, SHOX2, VWF, IGF1, PTH, SPP1, RPF1, CD163, IL6, RBBP9, APCS, IBSP, ANKLE1, SIK1, OR2M3, RILP, ARG2, TRPV4, CCL8, MMP1, CD68, HLA-B,
PTH1R, COL11A2P1, COL11A2, SMUG1, ACVR1, TNFRSF11B, DLX2, TRIM47, SOST, NRK, CD80, SP7, F3, DAGLB, DYNLT1, COL11A1, FGF2, IL1RAPL2, MGAM, CHI3L1, ENPP3, PRTN3, COL10A1, FCSK, MARS2,
TRAPPC4, MMP13, SLCO2A1, TNXB, TNXA, SAA1, PTGS2, MGP, SST, SPTA1, ACP3, SLC2A6, CXCL8, CYP26C1, HLA-E, SLC12A3, ARSL, SHOX, F13B, COL5A2, MT1A, COL6A1, SYVN1, FGFR2, SLC2A9,
SPTLC1, SERPINA2, SNF8, SLC26A11, TNFSF11, SH3BP5, PRKN, MMP2, IL6R, FN1, IL1A, WNT2B, SLC34A1, DKK1, SPARC, PPM1A, CALCA, ALB, FBF1, NDUFA5, VCAN, TGFB1, HPGD, LARS1, TNFRSF1A,
PLCB4, SLC26A7, USP8, OR2Y1, TIMP1, CASR, HP, NCOA1, TUFT1, EDIL3, SLC26A1, KREMEN1, HPR, ENPP2, CEMP1, IL17A, SLC26A5, LILRB2, MFAP5, ANO6, TARS1, WWP2, STEAP4, PSTPIP1, CILP,
IL2RA, CXCL1, REXO2, PLAA, INS, IL2, BMP7, EHF, EMC3, MEPE, WNT1, IHH, FOS, NOD2, HLA-DRB4, CFD, MPP3, CYP2F1, BBX, ST7, SOX9, SEBOX, IL10, ITGAL, COL1A2,
AQP1, OR10T2, GNAI3, HIP1R, C1QC, NOX3, CD34, SETD2, PLAUR, PIN4, APLNR, ERAP2, BMP4, PTDSS1, LYZ, DLX6, MMP9, SLC4A2, CD83, GPANK1, IGHA1, WIPF2, CEACAM8, EGR3, HSH2D,
SZRD1, IVD, PNP, CCL4, PPAN-P2RY11, P2RY11, HIF3A, CLCNKB, PAX1, CCL4L2, CCL4L1, TREM1, SPSB1, TOLLIP, CA10, COL9A1, CLTC, LIF, SLC25A20, IRX2-DT, CAMP, COL9A2, PPARGC1B, MRI1, SPTAN1,
CCL20, MID2, TNFRSF11A, BSND, CTSK, MSX2, CCL3L1, YIPF1, SCGB1D1, KCNK6, MYRF, AQP9, ROBO4, PCLAF, SLC12A1, CXCL3, ZC3H12D, NELL1, PDGFB, CLEC7A, P2RY2, CXCL6, NPRL3, HDAC4, ADAM15,
DAXX, SERPINA5, SLC26A6, ANTXR2, GUSB, COL3A1, PTER, ASPN, PRSS21, HAPLN1, AQP3, GFER, BMPR1A, COL5A1, ADAMTS3, FUT2, SLC26A2, IL23R, F13A1, KRT9, CTPS1, CD1D, PRAMEF20, CD38, COL6A3,
PRRC2A, BIN2, TRAF6, ARHGDIA, HDAC11, WDR20, G6PD, ENO1, PTBP2, SLC26A3, RNASE2, ADGRE5, PEPD, PGF, HRH2, SLC6A2, CD52, PDIA3, GRIN2B, AKR7A2, POMC, AIRE, KCNJ1, MMP8, F10,
CALR, RARS1, AVP, RGMA, ENO2, BMAL1, SRMS, SRCIN1, PTBP1, GGT2P, ACSL1, MATN3, FEZF1, LRP6, AMIGO2, HMGA2, OR10R2, FEZF2, HES1, SETD1A, DR1, RET, ACE, CDC7, LAP3,
SLC20A2, CCK, SMPD1, ITGA2B, MLLT1, LEF1, MN1, RXRA, DBH, INA, MFF, PQBP1, RELB, SERPINF2, EXT2, PART1, POU2F3, HMGB1, AMD1, HTR3A, P2RX4, HBA1, WNT5A, AAAS, IL2RB,
GHRH, CLEC3A, SMARCA4, CLEC2B, TAC1, DLL1, NRAS, HBA2, IGBP1, COL1A1, ADAMTS4, SFTPA1, SMARCA2, CLEC10A, MEA1, FLNA, PAX7, DLG3, CARD9, DLX5, TNFRSF4, MUL1, KRAS, IL1R2, CXCL2,
GGT1, FGFR1, ABCB6, CYREN, FIP1L1, MICA, NLRP2, GCK, SCG5, AGK, PTPN1, YME1L1, HRAS, SCNN1D, MICB, CD63, KLKB1, KLK8, MNDA, MSX1, WDR11, KNTC1, IL1R1, RAN, NPS,
SUN3, SUCLG2, MCF2, LCK, TNKS2, KRT18, MNX1, MIB1, SPART, DSPP, NME1, LRPAP1, NELFCD, FBN2, RELA, CARD17P, TP73, IFNA2, MCRIP2, MMP12, IFNG, THRA, HSPA1L, AMBP, PLA2G1B,
TFPI, MBP, MLX, MIF, CYP2B6, AMPH, H4C15, H4C11, H4C8, H4C9, H4C12, H4C3, H4C1, H4C2, H4C6, H4C5, H4C4, H4C14, H4C13, H4C16, TCHH, AXIN2, ADAMTS5, ZMPSTE24, MLXIPL,
PCNA, MLANA

Set: arthropathy
A bone inflammation disease that is located_in joint. (Human Disease Ontology, DOID_381)
